Set: Feingold syndrome type 1 ORPHA:391641
Species: Homo sapiens
Database: Enrichr library Orphanet Augmented 2021
Set type: genes associated with a disease
Resource: http://www.orphadata.org/

Genes (101):
ACVR2B, ADAMTS19, ADCYAP1R1, ADGRL3, ASXL3, BTBD17, CACNG4, CAMKV, CBLN1, CCKBR, CECR2, CENPVL1, CER1, CHST8, CLDN6, CNMD, CNTFR, COL26A1, COL2A1, CPXM1, CRABP1, CRACD, CRB2, CRISPLD1, CTNND2,
DCX, DLK1, DNMT3A, FBN3, FREM1, FXYD6, GAL3ST3, GAP43, GDF3, GPC3, GRID2, GRIK3, GRIK5, HCN4, HES3, IGDCC3, IGFBPL1, IGLON5, KCNQ2, KIF1A, KIF26A, LIN28B, LINGO1, LRRN1, LRRTM1,
MAGEL2, MDFI, MSI1, MYCN, NCAN, NKAIN1, NKAIN4, NLGN4X, NUDT10, NXPH2, OTX2, PCDH8, PCDHA2, PHC1, PHF21B, PLPPR5, PROM1, PTPN5, PTPRD, PURG, RAB3C, RCOR2, RND2, SALL2, SALL3,
SEMA5B, SEMA6A, SHD, SLC7A3, SOX11, SOX2, SOX3, SPSB4, ST8SIA2, SYT6, TCEAL5, TMEFF1, TMEM151B, TMEM200C, TMSB15A, TRIL, TRIM24, TRIM71, TRO, TUBB2B, UNC5D, VANGL2, ZDHHC22, ZIC3, ZNF423,
ZNF711
